Organism: Homo sapiens
Source: TFLink, small-scale evidence

Targets (6):
- CDKN1B (cyclin dependent kinase inhibitor 1B): chromatin immunoprecipitation assay, inferred by curator [GTRD, IntAct_via_DoRothEA, ReMap]; PMID 20541251, 29126285, 27924024, 24234451
- HOXA5 (homeobox A5): chromatin immunoprecipitation assay, inferred by curator [GTRD, IntAct_via_DoRothEA]; PMID 24234451, 27924024, 20581860
- HOXA7 (homeobox A7): chromatin immunoprecipitation assay, inferred by curator [GTRD, IntAct_via_DoRothEA, ReMap]; PMID 29126285, 24234451, 18598942, 27924024, 20581860
- HOXA9 (homeobox A9): chromatin immunoprecipitation assay, inferred by curator [GTRD, IntAct_via_DoRothEA, ReMap]; PMID 29126285, 24234451, 20541251, 18598942, 27924024, 20581860 and 1 more
- MEIS1 (Meis homeobox 1): chromatin immunoprecipitation assay, inferred by curator [GTRD, IntAct_via_DoRothEA, ReMap]; PMID 18598942, 29126285, 27924024, 24234451
- MSX2 (msh homeobox 2): chromatin immunoprecipitation assay, inferred by curator [GTRD, IntAct_via_DoRothEA]; PMID 20541251, 27924024, 24234451

Transcription factor: KMT2A (lysine methyltransferase 2A)
